Organism: Mus musculus (genes given as human orthologs)
Source: Harmonizome dataset MPO Gene-Phenotype Associations
Set type: phenotype
Association: gene-phenotype associations from phenotyping studies of knockout mice
Measurement: association by various assays depending on phenotype

Genes (1):
CITED2

Gene set: absent cardiac neural crest cells
absence or loss of the cardiac neural crest cells (NCCs), a subpopulation of cranial NCCs originating from the lower hindbrain between the otic placode and third somite; cardiac NCCs contribute to the remodeling of arch arteries, septation of the cardiac OFT, closure of the ventricular septum, and innervation of the cardiac ganglia; ablation of cardiac NCCs results in cardiac outflow defects (Mammalian Phenotype Ontology, MP_0012750)
Link: http://www.informatics.jax.org/searches/Phat.cgi?id=MP:0012750
